GO term: Wnt receptor activity
Species: Canis lupus familiaris
Database: Gene Ontology annotations
Description: Combining with a Wnt protein and transmitting the signal across the plasma membrane to initiate a change in cell activity.
Identifier: GO:0042813
Synonyms: Wnt-activated receptor activity
Parent terms: is a transmembrane signaling receptor activity
Aspect: molecular function
Evidence codes: IBA biological aspect of ancestor; IEA electronic annotation

Genes annotated directly (1):
- FZD4 (frizzled class receptor 4): enables, IEA; IBA

Genes annotated directly: enables, IEA (9):
EGF, FZD10, FZD2, FZD9, LRP5, LRP6, NID1, NID2, ROR1

Genes annotated directly: enables, IBA; IEA (6):
FZD1, FZD3, FZD5, FZD6, FZD7, FZD8
